Disease: Small-For-Size Syndrome
Species: Homo sapiens
Database: Rat Genome Database disease ontology annotations
Description: Any circumstance where there is postoperative liver failure or dysfunction in a patient who has had liver resection or partial or small graft liver transplantation.
Identifier: DOID:9007334
Parent terms: is a syndrome; is a Hepatic Insufficiency
Evidence codes: ISO sequence orthology

Genes annotated directly (3):
- BAD (BCL2 associated agonist of cell death): treatment, ISO PMID:22151301
- IL1B (interleukin 1 beta): treatment, ISO PMID:22955229
- VEGFA (vascular endothelial growth factor A): treatment, ISO PMID:22151301
